Organism: Mus musculus
Source: Gene Ontology annotations
Aspect: biological process
Evidence codes: IMP mutant phenotype

Genes annotated directly (1):
- Tbx20 (T-box 20): involved in, IMP PMID:15901664

GO term: embryonic heart tube elongation
The developmental growth that results in the increase in length of the embryonic heart tube. The embryonic heart tube is an epithelial tube that will give rise to the mature heart.
Identifier: GO:0036306
Parent terms: is a animal gross anatomical part developmental process; part of embryonic heart tube development
